Organism: Sus scrofa
Source: Gene Ontology annotations
Aspect: biological process
Evidence codes: IBA biological aspect of ancestor; IEA electronic annotation

Genes annotated directly (3):
- SESN1 (sestrin 1): involved in, IBA
- SESN2 (sestrin 2): involved in, IBA; IEA
- SESN3 (sestrin 3): involved in, IBA

Genes annotated directly: involved in, IEA (9):
- EP300 (E1A binding protein p300)
- KLHL22 (kelch like family member 22)
- LARS1 (leucyl-tRNA synthetase 1)
- MTOR (mechanistic target of rapamycin kinase)
- RPTOR (regulatory associated protein of MTOR complex 1)
- RRAGD (Ras related GTP binding D)
- STAMBPL1 (STAM binding protein like 1)
- UBR1 (ubiquitin protein ligase E3 component n-recognin 1)
- UBR2 (ubiquitin protein ligase E3 component n-recognin 2)

GO term: cellular response to L-leucine
Any process that results in a change in state or activity of a cell (in terms of movement, secretion, enzyme production, gene expression, etc.) as a result of a L-leucine stimulus.
Identifier: GO:0071233
Parent terms: is a response to L-leucine; is a cellular response to amino acid stimulus; is a cellular response to nitrogen compound; is a cellular response to oxygen-containing compound
